Organism: Homo sapiens
Source: Enrichr library BioPlex 2017
Set type: proteins that physically interact with the named protein or belong to its complex
Resource: http://bioplex.hms.harvard.edu/

Genes (15):
- FOXR2 (forkhead box R2)
- MORF4L2 (mortality factor 4 like 2)
- STAT2 (signal transducer and activator of transcription 2)
- MORF4L1 (mortality factor 4 like 1)
- MYCL (MYCL proto-oncogene, bHLH transcription factor)
- YEATS4 (YEATS domain containing 4)
- SSX3 (SSX family member 3)
- PLAC1 (placenta associated 1)
- MEAF6 (MYST/Esa1 associated factor 6)
- KAT5 (lysine acetyltransferase 5)
- FOXR1 (forkhead box R1)
- RUVBL2 (RuvB like AAA ATPase 2)
- MRGBP (MRG domain binding protein)
- H2BC1 (H2B clustered histone 1)
- RUVBL1 (RuvB like AAA ATPase 1)

Gene set: EP400
